# LINC01677

Organism: Homo sapiens
Source: Enrichr library lncHUB lncRNA Co-Expression
Set type: genes whose expression correlates most with the named gene across public RNA-seq samples
Resource: https://amp.pharm.mssm.edu/lnchub/

Genes (100):
- ADAM22 (ADAM metallopeptidase domain 22)
- ADGRB3 (adhesion G protein-coupled receptor B3)
- AHCYL1 (adenosylhomocysteinase like 1)
- ALDOC (aldolase, fructose-bisphosphate C)
- AMER2 (APC membrane recruitment protein 2)
- APBA2 (amyloid beta precursor protein binding family A member 2)
- APC2 (APC regulator of Wnt signaling pathway 2)
- ASIC1 (acid sensing ion channel subunit 1)
- ASIC4 (acid sensing ion channel subunit family member 4)
- ATAT1 (alpha tubulin acetyltransferase 1)
- BAALC (BAALC binder of MAP3K1 and KLF4)
- BCAN (brevican)
- BEST3 (bestrophin 3)
- CACNG7 (calcium voltage-gated channel auxiliary subunit gamma 7)
- CADM2 (cell adhesion molecule 2)
- CASTOR3P (CASTOR family member 3, pseudogene)
- CDH10 (cadherin 10)
- CDH20 (cadherin 20)
- CLASP2 (cytoplasmic linker associated protein 2)
- CLIP3 (CAP-Gly domain containing linker protein 3)
- CRB1 (crumbs cell polarity complex component 1)
- CTNND2 (catenin delta 2)
- DENND5A (DENN domain containing 5A)
- DGKG (diacylglycerol kinase gamma)
- DISP3 (dispatched RND transporter family member 3)
- DNAJC18 (DnaJ heat shock protein family (Hsp40) member C18)
- DNER (delta/notch like EGF repeat containing)
- DSCAM (DS cell adhesion molecule)
- DSCAML1 (DS cell adhesion molecule like 1)
- ELAVL3 (ELAV like RNA binding protein 3)
- ENHO (energy homeostasis associated)
- EPHB1 (EPH receptor B1)
- FXYD6 (FXYD domain containing ion transport regulator 6)
- GALNT13 (polypeptide N-acetylgalactosaminyltransferase 13)
- GDAP1L1 (ganglioside induced differentiation associated protein 1 like 1)
- GPM6A (glycoprotein M6A)
- GPM6B (glycoprotein M6B)
- GPR173 (G protein-coupled receptor 173)
- GRIA3 (glutamate ionotropic receptor AMPA type subunit 3)
- GRIA4 (glutamate ionotropic receptor AMPA type subunit 4)
- GRID2 (glutamate ionotropic receptor delta type subunit 2)
- GRIK2 (glutamate ionotropic receptor kainate type subunit 2)
- GRIK4 (glutamate ionotropic receptor kainate type subunit 4)
- HEPACAM (hepatic and glial cell adhesion molecule)
- JAKMIP2 (janus kinase and microtubule interacting protein 2)
- KCNJ10 (potassium inwardly rectifying channel subfamily J member 10)
- KLHL32 (kelch like family member 32)
- LHFPL4 (LHFPL tetraspan subfamily member 4)
- LRRTM2 (leucine rich repeat transmembrane neuronal 2)
- LRRTM3 (leucine rich repeat transmembrane neuronal 3)
- LSAMP (limbic system associated membrane protein)
- MAGED4 (MAGE family member D4)
- MAGED4B (MAGE family member D4B)
- MAP2 (microtubule associated protein 2)
- MAPT (microtubule associated protein tau)
- MEGF11 (multiple EGF like domains 11)
- MIR9-1HG (MIR9-1 host gene)
- MTSS2 (MTSS I-BAR domain containing 2)
- NCAM1 (neural cell adhesion molecule 1)
- NDRG2 (NDRG family member 2)
- NIM1K (NIM1 serine/threonine protein kinase)
- NKAIN4 (sodium/potassium transporting ATPase interacting 4)
- NRCAM (neuronal cell adhesion molecule)
- NRXN2 (neurexin 2)
- NTRK2 (neurotrophic receptor tyrosine kinase 2)
- OLIG1 (oligodendrocyte transcription factor 1)
- OLIG2 (oligodendrocyte transcription factor 2)
- OPHN1 (oligophrenin 1)
- PEA15 (proliferation and apoptosis adaptor protein 15)
- PHACTR3 (phosphatase and actin regulator 3)
- PHYHIPL (phytanoyl-CoA 2-hydroxylase interacting protein like)
- PURG (purine rich element binding protein G)
- QKI (QKI, KH domain containing RNA binding)
- RAB41 (RAB41, member RAS oncogene family)
- RFTN2 (raftlin family member 2)
- RFX4 (regulatory factor X4)
- RHBDL3 (rhomboid like 3)
- RND2 (Rho family GTPase 2)
- RTN1 (reticulon 1)
- RTP5 (receptor transporter protein 5 (putative))
- SCD5 (stearoyl-CoA desaturase 5)
- SCG3 (secretogranin III)
- SCRG1 (stimulator of chondrogenesis 1)
- SHD (Src homology 2 domain containing transforming protein D)
- SHISA7 (shisa family member 7)
- SLC1A3 (solute carrier family 1 member 3)
- SLC25A18 (solute carrier family 25 member 18)
- SMIM45 (small integral membrane protein 45)
- SMOC1 (SPARC related modular calcium binding 1)
- SNN (stannin)
- SOX8 (SRY-box transcription factor 8)
- SPARCL1 (SPARC like 1)
- SYT11 (synaptotagmin 11)
- THRA (thyroid hormone receptor alpha)
- TNR (tenascin R)
- TRIM9 (tripartite motif containing 9)
- TSC22D4 (TSC22 domain family member 4)
- VXN (vexin)
- ZCCHC24 (zinc finger CCHC-type containing 24)
- ZDHHC22 (zDHHC palmitoyltransferase 22)
